Autosomal recessive inheritance (part 3 of 9)
Homo sapiens, Human Phenotype Ontology gene annotations

A mode of inheritance that is observed for traits related to a gene encoded on one of the autosomes (i.e., the human chromosomes 1-22) in which a trait manifests in individuals with two pathogenic alleles, either homozygotes (two copies of the same mutant allele) or compound heterozygotes (whereby each copy of a gene has a distinct mutant allele).

Identifier: HP:0000007
Synonyms: Autosomal recessive; biallelic_autosomal
Parent terms: is a Mendelian inheritance

Genes with this phenotype in their diseases, continued:
- NUP85: nephrotic syndrome, type 17 (OMIM:618176)
- GNAT1: congenital stationary night blindness 1G (OMIM:616389)
- LTV1: inflammatory poikiloderma with hair abnormalities and acral keratoses (OMIM:620199)
- KIF12: cholestasis, progressive familial intrahepatic, 8 (OMIM:619662)
- DIAPH1: progressive microcephaly-seizures-cortical blindness-developmental delay syndrome (OMIM:616632)
- KISS1: hypogonadotropic hypogonadism 7 with or without anosmia (OMIM:146110); hypogonadotropic hypogonadism 13 with or without anosmia (OMIM:614842)
- BLNK: agammaglobulinemia 4, autosomal recessive (OMIM:613502)
- AFP: congenital deficiency in alpha-fetoprotein (OMIM:615969)
- PNLIP: pancreatic triacylglycerol lipase deficiency (OMIM:614338)
- ACTA1: congenital myopathy 2a, typical, autosomal dominant (OMIM:161800); congenital myopathy 2B (OMIM:620265)
- CLDN1: neonatal ichthyosis-sclerosing cholangitis syndrome (OMIM:607626)
- GNS: mucopolysaccharidosis type 3D (OMIM:252940)
- TCIRG1: autosomal recessive osteopetrosis 1 (OMIM:259700)
- PMPCB: multiple mitochondrial dysfunctions syndrome 6 (OMIM:617954)
- CCN2: kyphomelic dysplasia (OMIM:211350)
- GPX4: spondylometaphyseal dysplasia, Sedaghatian type (OMIM:250220)
- SEC31A: neurodevelopmental disorder with spastic quadriplegia, optic atrophy, seizures, and structural brain anomalies (OMIM:618651)
- RBBP8 (RB binding protein 8, endonuclease): Seckel syndrome 2 (OMIM:606744); Jawad syndrome (OMIM:251255)
- HYAL1: mucopolysaccharidosis type 9 (OMIM:601492)
- ARSB: mucopolysaccharidosis type 6 (OMIM:253200)
- TBX15: pelviscapular dysplasia (OMIM:260660)
- MET: autosomal recessive nonsyndromic hearing loss 97 (OMIM:616705)
- ZNF526 (zinc finger protein 526): Dentici-Novelli neurodevelopmental syndrome (OMIM:619877)
- RNF216: cerebellar ataxia-hypogonadism syndrome (OMIM:212840)
- CNGB1: retinitis pigmentosa 45 (OMIM:613767)
- GDAP1: Charcot-Marie-Tooth disease axonal type 2K (OMIM:607831); Charcot-Marie-Tooth disease type 4A (OMIM:214400); Charcot-Marie-Tooth disease recessive intermediate A (OMIM:608340); 1 more
- DNAL1: primary ciliary dyskinesia 16 (OMIM:614017)
- PRDX1 (peroxiredoxin 1): methylmalonic aciduria and homocystinuria type cblC (OMIM:277400)
- DMRT2: spondylocostal dysostosis 7 (OMIM:621523)
- TOE1: pontocerebellar hypoplasia type 7 (OMIM:614969)
- TMPRSS6: IRIDA syndrome (OMIM:206200)
- COX6A2: mitochondrial complex IV deficiency, nuclear type 18 (OMIM:619062)
- TMEM70 (transmembrane protein 70): mitochondrial complex V (ATP synthase) deficiency, nuclear type 2 (OMIM:614052)
- COASY: pontocerebellar hypoplasia, type 12 (OMIM:618266); neurodegeneration with brain iron accumulation 6 (OMIM:615643)
- MECR: Optic Atrophy 16 (OMIM:620629); dystonia, childhood-onset, with optic atrophy and basal ganglia abnormalities (OMIM:617282)
- RAX: isolated microphthalmia 3 (OMIM:611038)
- ATG4D (autophagy related 4D cysteine peptidase): spermatogenic failure 101 (OMIM:621269)
- CEP55: multinucleated neurons-anhydramnios-renal dysplasia-cerebellar hypoplasia-hydranencephaly syndrome (OMIM:236500)
- NEFL (neurofilament light chain): Charcot-Marie-Tooth disease type 1F (OMIM:607734)
- LNPK: neurodevelopmental disorder with epilepsy and hypoplasia of the corpus callosum (OMIM:618090)
- METTL23: intellectual developmental disorder, autosomal recessive 44 (OMIM:615942)
- FBXL4: mitochondrial DNA depletion syndrome 13 (OMIM:615471)
- SPG11: hereditary spastic paraplegia 11 (OMIM:604360); amyotrophic lateral sclerosis type 5 (OMIM:602099); Charcot-Marie-Tooth disease axonal type 2X (OMIM:616668)
- LCK: severe combined immunodeficiency due to LCK deficiency (OMIM:615758)
- TAC3: hypogonadotropic hypogonadism 7 with or without anosmia (OMIM:146110); hypogonadotropic hypogonadism 10 with or without anosmia (OMIM:614839)
- HSD11B2: apparent mineralocorticoid excess (OMIM:218030)
- CACNA1S: congenital myopathy 18 (OMIM:620246)
- GMPPA (GDP-mannose pyrophosphorylase A): alacrima, achalasia, and impaired intellectual development syndrome (OMIM:615510)
- OAT: ornithine aminotransferase deficiency (OMIM:258870)
- COG3: congenital disorder of glycosylation, type IIbb (OMIM:620546)
- ZMYND10: primary ciliary dyskinesia 22 (OMIM:615444)
- XRCC1: spinocerebellar ataxia, autosomal recessive 26 (OMIM:617633)
- CCDC28B: Bardet-Biedl syndrome 1 (OMIM:209900)
- DPYD: dihydropyrimidine dehydrogenase deficiency (OMIM:274270)
- KERA: cornea plana 2 (OMIM:217300)
- OPTN: amyotrophic lateral sclerosis type 12 (OMIM:613435)
- ACP5: Spondyloenchondrodysplasia with immune dysregulation (OMIM:607944)
- KDSR: erythrokeratodermia variabilis et progressiva 4 (OMIM:617526)
- SLC25A32: exercise intolerance, riboflavin-responsive (OMIM:616839)
- NEMF: intellectual developmental disorder with speech delay and axonal peripheral neuropathy (OMIM:619099)
- PRF1: familial hemophagocytic lymphohistiocytosis 2 (OMIM:603553)
- NDUFB8: mitochondrial complex I deficiency, nuclear type 32 (OMIM:618252)
- APTX: coenzyme Q10 deficiency, primary, 1 (OMIM:607426); ataxia, early-onset, with oculomotor apraxia and hypoalbuminemia (OMIM:208920)
- CXCR2: WHIM syndrome 2 (OMIM:619407)
- ALX3: frontorhiny (OMIM:136760)
- CHRNA3: urinary bladder, atony of (OMIM:191800)
- CHD7: hypogonadotropic hypogonadism 7 with or without anosmia (OMIM:146110)
- HMBS: ENCEPHALOPATHY, PORPHYRIA-RELATED (OMIM:620704); LEUKOENCEPHALOPATHY, PORPHYRIA-RELATED (OMIM:620711)
- EIF2AK3: Wolcott-Rallison syndrome (OMIM:226980)
- BEST1: autosomal recessive bestrophinopathy (OMIM:611809)
- AIMP2 (aminoacyl tRNA synthetase complex interacting multifunctional protein 2): leukodystrophy, hypomyelinating, 17 (OMIM:618006)
- NADSYN1: vertebral, cardiac, renal, and limb defects syndrome 3 (OMIM:618845)
- SYT2: myasthenic syndrome, congenital, 7B, presynaptic, autosomal recessive (OMIM:619461)
- PDCD1: autoimmune disease with susceptibility to mycobacterium tuberculosis (OMIM:621004)
- NEUROG3: congenital malabsorptive diarrhea 4 (OMIM:610370)
- CERS1 (ceramide synthase 1): progressive myoclonic epilepsy type 8 (OMIM:616230)
- SLC35A1: SLC35A1-congenital disorder of glycosylation (OMIM:603585)
- TULP1: retinitis pigmentosa 14 (OMIM:600132); Leber congenital amaurosis 15 (OMIM:613843)
- PTPRJ: thrombocytopenia 10 (OMIM:620484)
- ESR1: estrogen resistance syndrome (OMIM:615363)
- IPO8: VISS syndrome (OMIM:619472)
- B3GLCT: Peters plus syndrome (OMIM:261540)
- DES (desmin): myofibrillar myopathy 1 (OMIM:601419)
- HOXA1: HOXA1-related syndrome (OMIM:601536)
- CLDN10: HELIX syndrome (OMIM:617671)
- SQSTM1: neurodegeneration with ataxia, dystonia, and gaze palsy, childhood-onset (OMIM:617145)
- HYOU1: granulocytopenia with immunoglobulin abnormality (OMIM:233600)
- GLE1: lethal congenital contracture syndrome 1 (OMIM:253310); lethal arthrogryposis-anterior horn cell disease syndrome (OMIM:611890)
- UPB1: beta-ureidopropionase deficiency (OMIM:613161)
- BLOC1S6 (biogenesis of lysosomal organelles complex 1 subunit 6): Hermansky-Pudlak syndrome 9 (OMIM:614171)
- HHAT: chondrodysplasia-pseudohermaphroditism syndrome (OMIM:600092)
- EPX: eosinophil peroxidase deficiency (OMIM:261500)
- CAMLG: congenital disorder of glycosylation, type IIz (OMIM:620201)
- UBA5: developmental and epileptic encephalopathy, 44 (OMIM:617132); spinocerebellar ataxia, autosomal recessive 24 (OMIM:617133)
- HMGCL: 3-hydroxy-3-methylglutaric aciduria (OMIM:246450)
- TKT: transketolase deficiency (OMIM:617044)
- ICOS: immunodeficiency, common variable, 1 (OMIM:607594); immunodeficiency, common variable, 2 (OMIM:240500)
- GNPTAB: mucolipidosis type II (OMIM:252500); mucolipidosis type III, alpha/beta (OMIM:252600)
- RPE65: retinitis pigmentosa 20 (OMIM:613794); Leber congenital amaurosis 2 (OMIM:204100)
- LIPN: autosomal recessive congenital ichthyosis 8 (OMIM:613943)
- DNHD1: spermatogenic failure 65 (OMIM:619712)
- ZNF407: short stature, impaired intellectual development, microcephaly, hypotonia, and ocular anomalies (OMIM:619557)
- CFAP65: spermatogenic failure 40 (OMIM:618664)
- DNAL4: mirror movements 3 (OMIM:616059)
- MRAP: glucocorticoid deficiency 2 (OMIM:607398)
- ELMO2: primary intraosseous venous malformation (OMIM:606893)
- GCM2 (GCM transcription factor 2): hypoparathyroidism, familial isolated, 2 (OMIM:618883)
- BANF1: Nestor-Guillermo progeria syndrome (OMIM:614008)
- IGKC: IMMUNOGLOBULIN KAPPA LIGHT CHAIN DEFICIENCY (OMIM:614102)
- ITGB2: leukocyte adhesion deficiency 1 (OMIM:116920)
- MPL: congenital amegakaryocytic thrombocytopenia (OMIM:604498)
- SCNN1G: PSEUDOHYPOALDOSTERONISM, TYPE IB3, AUTOSOMAL RECESSIVE (OMIM:620126)
- HLCS: holocarboxylase synthetase deficiency (OMIM:253270)
- TNFRSF9: immunodeficiency 109 with lymphoproliferation (OMIM:620282)
- SERPINF1: osteogenesis imperfecta type 6 (OMIM:613982)
- STAMBP: microcephaly-capillary malformation syndrome (OMIM:614261)
- CDK5: lissencephaly 7 with cerebellar hypoplasia (OMIM:616342)
- SERPINC1: hereditary antithrombin deficiency (OMIM:613118)
- WDR35: cranioectodermal dysplasia 2 (OMIM:613610); short-rib thoracic dysplasia 7 with or without polydactyly (OMIM:614091)
- NDUFS6 (NADH:ubiquinone oxidoreductase subunit S6): mitochondrial complex I deficiency, nuclear type 9 (OMIM:618232)
- SLC2A2: glycogen storage disease due to GLUT2 deficiency (OMIM:227810)
- TREH: Trehalase Deficiency (OMIM:612119)
- HMX1: oculoauricular syndrome (OMIM:612109)
- KIRREL1: nephrotic syndrome, type 23 (OMIM:619201)
- GNPAT: rhizomelic chondrodysplasia punctata type 2 (OMIM:222765)
- SLITRK6: high myopia-sensorineural deafness syndrome (OMIM:221200)
- TFRC: TFRC-related combined immunodeficiency (OMIM:616740)
- TF: atransferrinemia (OMIM:209300)
- GNRHR: hypogonadotropic hypogonadism 7 with or without anosmia (OMIM:146110)
- SCARB2: action myoclonus-renal failure syndrome (OMIM:254900)
- LCA5 (lebercilin LCA5): Leber congenital amaurosis 5 (OMIM:604537)
- MC4R: (OMIM:618406)
- IL21R: cryptosporidiosis-chronic cholangitis-liver disease syndrome (OMIM:615207)
- FLVCR1: neurodevelopmental disorder with microcephaly, absent speech, and hypotonia (OMIM:621060); posterior column ataxia-retinitis pigmentosa syndrome (OMIM:609033)
- CBLB: autoimmune disease, multisystem, infantile-onset, 3 (OMIM:620430)
- SLC4A2: osteopetrosis, autosomal recessive 9 (OMIM:620366)
- TBX6: spondylocostal dysostosis 5 (OMIM:122600)
- CLRN2: hearing loss, autosomal recessive 117 (OMIM:619174)
- MARVELD2 (MARVEL domain containing 2): autosomal recessive nonsyndromic hearing loss 49 (OMIM:610153)
- CFAP69 (cilia and flagella associated protein 69): spermatogenic failure 24 (OMIM:617959)
- TOP6BL: hydatidiform mole, recurrent, 4 (OMIM:618432)
- TRAF3IP2: candidiasis, familial, 8 (OMIM:615527)
- NDUFS1: mitochondrial complex I deficiency, nuclear type 5 (OMIM:618226)
- PTPN14: lymphedema-posterior choanal atresia syndrome (OMIM:613611)
- FIBP: tall stature-intellectual disability-renal anomalies syndrome (OMIM:617107)
- NDE1: NDE1-related microhydranencephaly (OMIM:605013); lissencephaly 4 (OMIM:614019)
- PYCR2: leukodystrophy, hypomyelinating, 10 (OMIM:616420)
- MYH3: contractures, pterygia, and variable skeletal fusions syndrome 1B (OMIM:618469)
- NARS1: neurodevelopmental disorder with microcephaly, impaired language, and gait abnormalities (OMIM:619091)
- SOX10 (SRY-box transcription factor 10): hypogonadotropic hypogonadism 7 with or without anosmia (OMIM:146110)
- FYB1: thrombocytopenia 3 (OMIM:273900, 20/20)
- SLC19A1: immunodeficiency 114 (OMIM:620603); megaloblastic anemia, folate-responsive (OMIM:601775)
- HOXA2: bilateral microtia-deafness-cleft palate syndrome (OMIM:612290)
- SLC30A10 (solute carrier family 30 member 10): cirrhosis - dystonia - polycythemia - hypermanganesemia syndrome (OMIM:613280)
- PLVAP: diarrhea 10, protein-losing enteropathy type (OMIM:618183)
- ZFYVE26: hereditary spastic paraplegia 15 (OMIM:270700)
- GUCY2D: Leber congenital amaurosis 1 (OMIM:204000); cone-rod dystrophy 6 (OMIM:601777); night blindness, congenital stationary, type1i (OMIM:618555)
- IFT57: orofaciodigital syndrome 18 (OMIM:617927)
- DAW1: ciliary dyskinesia, primary, 52 (OMIM:620570)
- CHST14: Ehlers-Danlos syndrome, musculocontractural type 1 (OMIM:601776)
- RELT: amelogenesis imperfecta, type 3C (OMIM:618386)
- PIGC: glycosylphosphatidylinositol biosynthesis defect 16 (OMIM:617816)
- COQ4: Spastic Ataxia 10, Autosomal Recessive (OMIM:620666); neonatal encephalomyopathy-cardiomyopathy-respiratory distress syndrome (OMIM:616276)
- LTBP4: cutis laxa with severe pulmonary, gastrointestinal and urinary anomalies (OMIM:613177)
- BCS1L: mitochondrial complex III deficiency nuclear type 1 (OMIM:124000); Bjornstad syndrome (OMIM:262000); GRACILE syndrome (OMIM:603358)
- WDR45B: neurodevelopmental disorder with spastic quadriplegia and brain abnormalities with or without seizures (OMIM:617977)
- UQCRFS1: mitochondrial complex III deficiency, nuclear type 10 (OMIM:618775)
- KIAA1549: retinitis pigmentosa 86 (OMIM:618613)
- MYO7A: Usher syndrome type 1B (OMIM:276900); autosomal recessive nonsyndromic hearing loss 2 (OMIM:600060)
- MTHFS: neurodevelopmental disorder with microcephaly, epilepsy, and hypomyelination (OMIM:618367)
- UBR7: Li-Campeau syndrome (OMIM:619189)
- FAM161A: retinitis pigmentosa 28 (OMIM:606068)
- DNA2: Seckel syndrome 8 (OMIM:615807); Rothmund-Thomson syndrome type 4 (OMIM:620819)
- SLC25A42: metabolic crises, recurrent, with variable encephalomyopathic features and neurologic regression (OMIM:618416)
- COG8: COG8-congenital disorder of glycosylation (OMIM:611182)
- HES7: spondylocostal dysostosis 4, autosomal recessive (OMIM:613686)
- COA5: cardioencephalomyopathy, fatal infantile, due to cytochrome c oxidase deficiency 3 (OMIM:616500)
- UQCRQ: mitochondrial complex III deficiency nuclear type 4 (OMIM:615159)
- ADK: adenosine kinase deficiency (OMIM:614300)
- MPO (myeloperoxidase): myeloperoxidase deficiency (OMIM:254600)
- RAD21: Mungan syndrome (OMIM:611376)
- DYNC1I2: neurodevelopmental disorder with microcephaly and structural brain anomalies (OMIM:618492)
- ADGRG6: lethal congenital contracture syndrome 9 (OMIM:616503)
- PATL2 (PAT1 homolog 2): oocyte maturation defect 4 (OMIM:617743)
- PLG: hypoplasminogenemia (OMIM:217090)
- SC5D: lathosterolosis (OMIM:607330)
- DPH1 (diphthamide biosynthesis 1): developmental delay with short stature, dysmorphic facial features, and sparse hair 1 (OMIM:616901)
- NPR3: Boudin-Mortier syndrome (OMIM:619543)
- GTF3C3: neurodevelopmental disorder with dysmorphic facies, brain anomalies, and seizures (OMIM:621201)
- MMP14: Winchester syndrome (OMIM:277950)
- FLVCR2: proliferative vasculopathy and hydranencephaly-hydrocephaly syndrome (OMIM:225790)
- CRADD (CARD and death domain containing adaptor protein): intellectual developmental disorder, autosomal recessive 34, with variant lissencephaly (OMIM:614499)
- LMOD1: megacystis-microcolon-intestinal hypoperistalsis syndrome 3 (OMIM:619362)
- TNR: neurodevelopmental disorder, nonprogressive, with spasticity and transient opisthotonus (OMIM:619653)
- NLRP5: oocyte/zygote/embryo maturation arrest 19 (OMIM:620333)
- APOA1: hypoalphalipoproteinemia, primary, 2 (OMIM:618463)
- MAG: hereditary spastic paraplegia 75 (OMIM:616680)
- STXBP2: familial hemophagocytic lymphohistiocytosis 5 (OMIM:613101)
- LMF1: lipase deficiency, combined (OMIM:246650)
- SLC2A9: hypouricemia, renal, 2 (OMIM:612076)
- TBC1D20: Warburg micro syndrome 4 (OMIM:615663)
- ALG8: ALG8-congenital disorder of glycosylation (OMIM:608104)
- PRRX1: agnathia-otocephaly complex (OMIM:202650)
- THAP11: Methylmalonic Aciduria and Homocystinuria, cblL Type (OMIM:620940)
- CRELD1: Jeffries-Lakhani neurodevelopmental syndrome (OMIM:620771)
- MMACHC: methylmalonic aciduria and homocystinuria type cblC (OMIM:277400)
- PLA2G6: autosomal recessive Parkinson disease 14 (OMIM:612953); neurodegeneration with brain iron accumulation 2B (OMIM:610217); neurodegeneration with brain iron accumulation 2A (OMIM:256600)
- MTHFD1: combined immunodeficiency and megaloblastic anemia with or without hyperhomocysteinemia (OMIM:617780); Folate-Sensitive Neural Tube Defects (OMIM:601634)
- VSX2: microphthalmia, isolated, with coloboma 3 (OMIM:610092); isolated microphthalmia 2 (OMIM:610093)
- SUOX (sulfite oxidase): isolated sulfite oxidase deficiency (OMIM:272300)
- NRROS (negative regulator of reactive oxygen species): seizures, early-onset, with neurodegeneration and brain calcifications (OMIM:618875)
- CD79B: agammaglobulinemia 6, autosomal recessive (OMIM:612692)
- PJVK: autosomal recessive nonsyndromic hearing loss 59 (OMIM:610220)
- COPB1: Baralle-Macken syndrome (OMIM:619255)
- POMT1: autosomal recessive limb-girdle muscular dystrophy type 2K (OMIM:609308); muscular dystrophy-dystroglycanopathy (congenital with impaired intellectual development), type B, 1 (OMIM:613155); muscular dystrophy-dystroglycanopathy (congenital with brain and eye anomalies), type A1 (OMIM:236670)
- SDHD: Mitochondrial Complex II Deficiency Nuclear Type 3 (OMIM:619167)
- CDK10: Al Kaissi syndrome (OMIM:617694)
- SARS1 (seryl-tRNA synthetase 1): neurodevelopmental disorder with microcephaly, ataxia, and seizures (OMIM:617709)
- CD8A: susceptibility to respiratory infections associated with CD8alpha chain mutation (OMIM:608957)
- POC1A: short stature-onychodysplasia-facial dysmorphism-hypotrichosis syndrome (OMIM:614813)
- PRSS56: isolated microphthalmia 6 (OMIM:613517)
- VLDLR (very low density lipoprotein receptor): cerebellar ataxia, impaired intellectual development, and dysequilibrium syndrome 1 (OMIM:224050)
- KLC4: early-childhood-onset neurodegeneration with retinitis pigmentosa, sensorineural hearing loss, and demyelinating peripheral neuropathy (OMIM:621129)
- ARFGEF2: periventricular heterotopia with microcephaly, autosomal recessive (OMIM:608097)
- GPX1: gluthathione peroxidase deficiency (OMIM:614164)
- PUS7: intellectual developmental disorder with abnormal behavior, microcephaly, and short stature (OMIM:618342)
- GTF2H5 (general transcription factor IIH subunit 5): trichothiodystrophy 3, photosensitive (OMIM:616395)
- DNMT3B: immunodeficiency-centromeric instability-facial anomalies syndrome 1 (OMIM:242860)
- D2HGDH: D-2-hydroxyglutaric aciduria 1 (OMIM:600721)
- GAS2: hearing loss, autosomal recessive 125 (OMIM:620877)
- NEUROG1: cranial dysinnervation disorder, congenital, with absent corneal reflex and developmental delay (OMIM:620469)
- GPNMB: amyloidosis, primary localized cutaneous, 3 (OMIM:617920)
- HID1: developmental and epileptic encephalopathy 105 with hypopituitarism (OMIM:619983)
- STRC: spermatogenic failure 7 (OMIM:612997); autosomal recessive nonsyndromic hearing loss 16 (OMIM:603720); Deafness-Infertility Syndrome (OMIM:611102)
- IL11RA: craniosynostosis and dental anomalies (OMIM:614188)
- IL10RA: inflammatory bowel disease 28 (OMIM:613148)
- ADAMTSL2: geleophysic dysplasia 1 (OMIM:231050)
- JAG2: muscular dystrophy, limb-girdle, autosomal recessive 27 (OMIM:619566)
- INPPL1: opsismodysplasia (OMIM:258480)
- TMEM231: Joubert syndrome 20 (OMIM:614970); Meckel syndrome 11 (OMIM:615397)
- CUBN: Imerslund-Grasbeck syndrome type 1 (OMIM:261100); proteinuria, chronic benign (OMIM:618884)
- GALNT2: congenital disorder of glycosylation, type iit (OMIM:618885)
- MERTK: retinitis pigmentosa 38 (OMIM:613862)
- CNGA1 (cyclic nucleotide gated channel subunit alpha 1): retinitis pigmentosa (OMIM:268000); retinitis pigmentosa 49 (OMIM:613756)
- SELENON: rigid spine muscular dystrophy 1 (OMIM:602771)
- PCCA: propionic acidemia (OMIM:606054)
- ELP2: intellectual developmental disorder, autosomal recessive 58 (OMIM:617270)
- CFAP74: ciliary dyskinesia, primary, 49, without situs inversus (OMIM:620197)
- MSH3: familial adenomatous polyposis 4 (OMIM:617100)
- MYH11 (myosin heavy chain 11): megacystis-microcolon-intestinal hypoperistalsis syndrome 2 (OMIM:619351)
- MARK3: visual impairment and progressive phthisis bulbi (OMIM:618283)
- TET2: immunodeficiency 75 (OMIM:619126)
- GATAD1: dilated cardiomyopathy 2B (OMIM:614672)
- NKX2-5: conotruncal heart malformations (OMIM:217095)
- MYL2: myopathy, myofibrillar, 12, infantile-onset, with cardiomyopathy (OMIM:619424)
- HMGCS2: 3-hydroxy-3-methylglutaryl-CoA synthase deficiency (OMIM:605911)
- CAPN1 (calpain 1): autosomal recessive spastic paraplegia type 76 (OMIM:616907)
- LEPR: obesity due to leptin receptor gene deficiency (OMIM:614963)
- PKLR: pyruvate kinase deficiency of red cells (OMIM:266200)
- ADPRS: neurodegeneration, childhood-onset, stress-induced, with variable ataxia and seizures (OMIM:618170)
- PLPBP (pyridoxal phosphate binding protein): epilepsy, early-onset, vitamin B6-dependent (OMIM:617290)
- INPP5E: Joubert syndrome 1 (OMIM:213300); MORM syndrome (OMIM:610156)
- ESPN: autosomal recessive nonsyndromic hearing loss 36 (OMIM:609006); Usher syndrome, type 1M (OMIM:618632)
- RMRP: cartilage-hair hypoplasia (OMIM:250250); Metaphyseal Dysplasia without Hypotrichosis (OMIM:250460); anauxetic dysplasia 1 (OMIM:607095)
- MED25: congenital cataract-microcephaly-nevus flammeus simplex-severe intellectual disability syndrome (OMIM:616449); Charcot-Marie-Tooth disease type 2B2 (OMIM:605589)
- CEP250: cone-rod dystrophy and hearing loss 2 (OMIM:618358)
- WARS2: neurodevelopmental disorder, mitochondrial, with abnormal movements and lactic acidosis, with or without seizures (OMIM:617710); parkinsonism-dystonia 3, childhood-onset (OMIM:619738)
- CRB2: ventriculomegaly-cystic kidney disease (OMIM:219730); focal segmental glomerulosclerosis 9 (OMIM:616220)
- ARPC1B: platelet abnormalities with eosinophilia and immune-mediated inflammatory disease (OMIM:617718)
- SRD5A2 (steroid 5 alpha-reductase 2): 46,XY disorder of sex development due to 5-alpha-reductase 2 deficiency (OMIM:264600)
- FXN: Friedreich ataxia 2 (OMIM:601992); Friedreich ataxia 1 (OMIM:229300)
- DNAAF1: primary ciliary dyskinesia 13 (OMIM:613193)
- AK7: spermatogenic failure 27 (OMIM:617965)
- COL6A3: dystonia 27 (OMIM:616411); Ullrich congenital muscular dystrophy 1C (OMIM:620728)
- TRAC: TCR-alpha-beta-positive T-cell deficiency (OMIM:615387)
- MMAB: methylmalonic aciduria, cblB type (OMIM:251110)
- NDC1: neurodevelopmental disorder with achalasia, polyneuropathy, and alacrima (OMIM:621328)
- VPS13C (vacuolar protein sorting 13 homolog C): autosomal recessive early-onset Parkinson disease 23 (OMIM:616840)
- NAA60: basal ganglia calcification, idiopathic, 9, autosomal recessive (OMIM:620786)
- CAVIN1: congenital generalized lipodystrophy type 4 (OMIM:613327)
- LRTOMT: autosomal recessive nonsyndromic hearing loss 63 (OMIM:611451)
- MIA3: odontochondrodysplasia 2 with hearing loss and diabetes (OMIM:619269)
- MIPEP: lethal left ventricular non-compaction-seizures-hypotonia-cataract-developmental delay syndrome (OMIM:617228)
- UNC13D (unc-13 homolog D): familial hemophagocytic lymphohistiocytosis 3 (OMIM:608898)
- RHO: fundus albipunctatus (OMIM:136880); retinitis pigmentosa 4 (OMIM:613731)
- NUP133: Galloway-Mowat syndrome 8 (OMIM:618349); nephrotic syndrome, type 18 (OMIM:618177)
- AGXT2: Beta-Aminoisobutyric Acid, Urinary Excretion of (OMIM:210100)
- CD19: immunodeficiency, common variable, 3 (OMIM:613493); immunodeficiency, common variable, 2 (OMIM:240500)
- KIAA0586: short-rib thoracic dysplasia 14 with polydactyly (OMIM:616546); Joubert syndrome 23 (OMIM:616490)
- DTNBP1: Hermansky-Pudlak syndrome 7 (OMIM:614076)
- UROD: familial porphyria cutanea tarda (OMIM:176100)
- MAD2L2: Fanconi anemia complementation group V (OMIM:617243)
- ATP6V1A: autosomal recessive cutis laxa type 2D (OMIM:617403)
- NEK10: ciliary dyskinesia, primary, 44 (OMIM:618781)
- CDC40: pontocerebellar hypoplasia, type 15 (OMIM:619302)
- IL18BP: hepatitis, fulminant viral, susceptibility to (OMIM:618549)
- CLN6: ceroid lipofuscinosis, neuronal, 6B (Kufs type) (OMIM:204300); ceroid lipofuscinosis, neuronal, 6A (OMIM:601780)
- REEP1: spinal muscular atrophy, distal, autosomal recessive, 6 (OMIM:620011)
- TRAPPC14: primary autosomal recessive microcephaly 25 (OMIM:618351)
- EPS8L2: hearing loss, autosomal recessive 106 (OMIM:617637)
- FAM20C: lethal osteosclerotic bone dysplasia (OMIM:259775)
- BRCA2: Fanconi anemia complementation group D1 (OMIM:605724); high grade glioma (OMIM:613029); medulloblastoma (OMIM:155255)
- MESP2: spondylocostal dysostosis 1, autosomal recessive (OMIM:277300); spondylocostal dysostosis 2, autosomal recessive (OMIM:608681)
- DLD: pyruvate dehydrogenase E3 deficiency (OMIM:246900)
- TUBA1C: oocyte/zygote/embryo maturation arrest 24 (OMIM:621232)
- ETFDH: multiple acyl-CoA dehydrogenase deficiency (OMIM:231680)
- PHC1: microcephaly 11, primary, autosomal recessive (OMIM:615414)
- POLD3: immunodeficiency 122 (OMIM:620869)
- DTYMK: neurodegeneration, childhood-onset, with progressive microcephaly (OMIM:619847)
- DNAH9: ciliary dyskinesia, primary, 40 (OMIM:618300)
- FAR1: fatty acyl-CoA reductase 1 deficiency (OMIM:616154)
- MAGI2: nephrotic syndrome 15 (OMIM:617609)
- TMEM165 (transmembrane protein 165): TMEM165-congenital disorder of glycosylation (OMIM:614727)
- TOR1A: arthrogryposis multiplex congenita 5 (OMIM:618947)
- SKIC2: trichohepatoenteric syndrome 2 (OMIM:614602)
- EMG1: Bowen-Conradi syndrome (OMIM:211180)
- CSTB: Unverricht-Lundborg syndrome (OMIM:254800)
- ZNFX1: immunodeficiency 91 and hyperinflammation (OMIM:619644)
- VIPAS39 (VPS33B interacting protein, apical-basolateral polarity regulator, spe-39 homolog): arthrogryposis, renal dysfunction, and cholestasis 2 (OMIM:613404)
- IARS1: growth retardation, intellectual developmental disorder, hypotonia, and hepatopathy (OMIM:617093)
- ERBB2: visceral neuropathy, familial, 2, autosomal recessive (OMIM:619465)
- DSG3: blistering, acantholytic, of oral and laryngeal mucosa (OMIM:619226)
- USP45: Leber congenital amaurosis 19 (OMIM:618513)
- NOTCH3: autosomal recessive cerebral arteriopathy with subcortical infarcts and leukoencephalopathy 1 (OMIM:621295)
- ADAMTSL4: ectopia lentis et pupillae (OMIM:225200); ectopia lentis 2, isolated, autosomal recessive (OMIM:225100)
- PPP2R3C: gonadal dysgenesis, dysmorphic facies, retinal dystrophy, and myopathy (OMIM:618419)
- FBXO43 (F-box protein 43): spermatogenic failure 64 (OMIM:619696); oocyte maturation defect 12 (OMIM:619697)
- DMGDH: dimethylglycine dehydrogenase deficiency (OMIM:605850)
- FEZF1: hypogonadotropic hypogonadism 7 with or without anosmia (OMIM:146110); hypogonadotropic hypogonadism 22 with or without anosmia (OMIM:616030)
- CR2: immunodeficiency, common variable, 7 (OMIM:614699); immunodeficiency, common variable, 2 (OMIM:240500)
- ALG9: ALG9-congenital disorder of glycosylation (OMIM:608776); Gillessen-Kaesbach-Nishimura syndrome (OMIM:263210)
- CDT1: Meier-Gorlin syndrome 4 (OMIM:613804)
- CSF3R: autosomal recessive severe congenital neutropenia due to CSF3R deficiency (OMIM:617014)
- CNTNAP1: congenital hypomyelinating neuropathy 3 (OMIM:618186); lethal congenital contracture syndrome 7 (OMIM:616286)
- CTSA: galactosialidosis (OMIM:256540)
- ADAM22: developmental and epileptic encephalopathy, 61 (OMIM:617933)
- UQCC2: mitochondrial complex III deficiency nuclear type 7 (OMIM:615824)
- SLC5A6: neurodegeneration, infantile-onset, biotin-responsive (OMIM:618973); peripheral motor neuropathy, childhood-onset, biotin-responsive (OMIM:619903)
- ATG7: spinocerebellar ataxia, autosomal recessive 31 (OMIM:619422)
- SERPINE1: congenital plasminogen activator inhibitor type 1 deficiency (OMIM:613329)
- KCNA4: microcephaly, cataracts, impaired intellectual development, and dystonia with abnormal striatum (OMIM:618284)
- LAMA2: muscular dystrophy, limb-girdle, autosomal recessive 23 (OMIM:618138); congenital merosin-deficient muscular dystrophy 1A (OMIM:607855)
- COL4A4: autosomal recessive Alport syndrome (OMIM:203780)
- LIPT1: lipoyl transferase 1 deficiency (OMIM:616299)
- RDH11: retinitis pigmentosa-juvenile cataract-short stature-intellectual disability syndrome (OMIM:616108)
- HLA-DQA1: celiac disease (OMIM:212750)
- CORO1A: severe combined immunodeficiency due to CORO1A deficiency (OMIM:615401)
- ALG12: ALG12-congenital disorder of glycosylation (OMIM:607143)
- MYMX: Carey-Fineman-Ziter syndrome 2 (OMIM:619941)
- SLC45A2: oculocutaneous albinism type 4 (OMIM:606574)
- TGDS: Catel-Manzke syndrome (OMIM:616145)
- FGF3 (fibroblast growth factor 3): deafness with labyrinthine aplasia, microtia, and microdontia (OMIM:610706)
- SGPL1: nephrotic syndrome 14 (OMIM:617575)
